# PMC5756380-12885 2017 3907 MOESM1 ESM.xls-DEG-Up-Altered Vs Normal-Table S1 List Of Upregulted Genes Obtained From The Differential Expression Of Altered Versus Normal Samples

Organism: Homo sapiens
Source: Enrichr library Rummagene signatures
Set type: gene sets mined from supplementary tables of open-access papers
Resource: https://rummagene.com/

Labelled up (227):
ABCC1 ABCC3 ABCC5 ACKR3 ADAM12 AEBP1 AKR1B10 AKR1B15 AKR1C1 AKR1C2 AKR1C3 AKR1C4 AMIGO2 ANO1 APOBEC3B APOBEC3D APOBEC3F APOBEC3G APOBEC3H ARSI ASNS ASPN BCAT1 BGN BMP1
BST2 C1QTNF6 CARD11 CAV1 CBX2 CD276 CDC20 CDCA5 CDH11 CEP55 CERCAM CES1 CES1P1 CFAP251 CHST2 COL12A1 COL1A1 COL1A2 COL3A1 COL4A1 COL4A2 COL4A5 COL4A6 COL5A1 COL5A2
COL5A3 COL6A1 COL6A2 COL6A3 COL7A1 COLGALT1 CTHRC1 CTSL CTSV CXCL9 CYP4F11 CYP4F12 CYP4F2 DCBLD1 DHCR7 DNAH17 ECT2 EIF2AK2 EMILIN1 ENO2 EPSTI1 FADD FADS1 FBN2 FCGR3A
FCGR3B FEZ1 FKBP10 FN1 FNDC1 FOXM1 FSCN1 FST FSTL3 FTL G6PD GBP5 GCLC GCLM GPNMB GPR161 GPX2 GREM1 GSTM2 GSTM3 H2AC18 H2AC19 H2BC13 HEY1 HOMER3
HTRA3 IFI27 IFI27L1 IFI27L2 IFI44 IFI44L IFIT1 IFIT1B IFIT2 IFIT3 IGF2BP2 IGFBP3 ISG15 ITGA5 ITGA6 ITGAM ITGAX KIAA1549L KIF2C KRT17 KYNU LAMA3 LAMB3 LAMC2 LAMP3
LOXL2 LPCAT1 LRP12 LTO1 LUM LY6K MCM2 MDGA1 MFAP2 MICAL2 MMP1 MMP11 MMP14 MMP9 MRPS17 MSC MYBL2 MYO1B NAV1 NCAPH NDRG4 NELL2 NID1 NID2 NPNT
NRCAM NRG1 NTRK2 NUP210 OAS2 OAS3 OASL ODC1 OLFM1 OLFML2B OSGIN1 P3H1 P3H2 PANX2 PDPN PFN2 PGF PHLDB2 PLAU PLEK2 PLK1 PLOD3 PMEPA1 POSTN PPFIA1
PTGS2 PTHLH PTK7 PXDN RAB6B RAC2 RBP1 RCN3 RSAD2 SCN9A SDK1 SDK2 SEC61G SERPINE1 SERPINE2 SERPINH1 SESN3 SHISA2 SLC15A3 SLC2A1 SLC7A11 SLC7A8 SNAI2 SPARC SPP1
SRXN1 STC2 SULF1 TENM2 TFRC TGFB1 TGFBI THBS2 THY1 TK1 TMEM132A TNC TPX2 TRAM2 TSPAN18 TTYH3 TUBB3 TXNRD1 UBE2C UBE2S UCHL1 VAV2 VCAN VOPP1 WARS1
XAF1 YEATS2

Study: PMC5756380
